Gene list: ung
Organism: Homo sapiens
Source: Harmonizome dataset GeneRIF Biological Term Annotations
Set type: biological term
Association: gene-biological term associations from literature-supported statements describing functions of genes
Measurement: association by literature curation
uracil-DNA glycosylase. This gene encodes one of several uracil-DNA glycosylases. One important function of uracil-DNA glycosylases is to prevent mutagenesis by eliminating uracil from DNA molecules by cleaving the N-glycosylic bond and initiating the base-excision repair (BER) pathway. Uracil bases occur from cytosine deamination or misincorporation of dUMP residues. Alternative promoter usage and splicing of this gene leads to two different isoforms: the mitochondrial UNG1 and the nuclear UNG2. The UNG2 term was used as a previous symbol for the CCNO gene (GeneID 10309), which has been confused with this gene, in the literature and some databases. [provided by RefSeq, Nov 2010] (NCBI Entrez Gene Database, 7374)

Genes (5):
- AICDA (activation induced cytidine deaminase)
- KRAS (KRas proto-oncogene, GTPase)
- DCAF1 (DDB1 and CUL4 associated factor 1)
- APOBEC3G (apolipoprotein B mRNA editing enzyme catalytic subunit 3G)
- UNG (uracil DNA glycosylase)
